Organism: Homo sapiens
Source: Harmonizome dataset Pathway Commons Protein-Protein Interactions
Set type: interacting protein
Association: protein-protein associations from low-throughput or high-throughput protein-protein interaction data
Measurement: association by data aggregation

Genes (84):
- ACSL4 (acyl-CoA synthetase long chain family member 4)
- AFG3L2 (AFG3 like matrix AAA peptidase subunit 2)
- AGL (amylo-alpha-1,6-glucosidase and 4-alpha-glucanotransferase)
- AMBRA1 (autophagy and beclin 1 regulator 1)
- ATG12 (autophagy related 12)
- ATG14 (autophagy related 14)
- ATG16L1 (autophagy related 16 like 1)
- ATG5 (autophagy related 5)
- BECN1 (beclin 1)
- BRCC3 (BRCA1/BRCA2-containing complex subunit 3)
- CALM1 (calmodulin 1)
- CDC42EP1 (CDC42 effector protein 1)
- CLPB (ClpB family mitochondrial disaggregase)
- CLPTM1L (CLPTM1 like)
- CPNE7 (copine 7)
- DFFA (DNA fragmentation factor subunit alpha)
- DZIP3 (DAZ interacting zinc finger protein 3)
- EDARADD (EDAR associated via death domain)
- EGFR (epidermal growth factor receptor)
- EIF3B (eukaryotic translation initiation factor 3 subunit B)
- EIF3G (eukaryotic translation initiation factor 3 subunit G)
- EIF5B (eukaryotic translation initiation factor 5B)
- EXOC1 (exocyst complex component 1)
- EXOC2 (exocyst complex component 2)
- EXOC8 (exocyst complex component 8)
- F7 (coagulation factor VII)
- FAM120A (family with sequence similarity 120 member A)
- GSPT1 (G1 to S phase transition 1)
- GYG1 (glycogenin 1)
- GYS1 (glycogen synthase 1)
- HECTD1 (HECT domain E3 ubiquitin protein ligase 1)
- HSD17B12 (hydroxysteroid 17-beta dehydrogenase 12)
- IMMT (inner membrane mitochondrial protein)
- IQGAP2 (IQ motif containing GTPase activating protein 2)
- KIF5B (kinesin family member 5B)
- MYH10 (myosin heavy chain 10)
- MYH9 (myosin heavy chain 9)
- MYL12B (myosin light chain 12B)
- MYL6 (myosin light chain 6)
- NRBF2 (nuclear receptor binding factor 2)
- NRF1 (nuclear respiratory factor 1)
- NSF (N-ethylmaleimide sensitive factor, vesicle fusing ATPase)
- NUP160 (nucleoporin 160)
- PASK (PAS domain containing serine/threonine kinase)
- PIK3C3 (phosphatidylinositol 3-kinase catalytic subunit type 3)
- PIK3R4 (phosphoinositide-3-kinase regulatory subunit 4)
- PPP2R2D (protein phosphatase 2 regulatory subunit Bdelta)
- PRKDC (protein kinase, DNA-activated, catalytic subunit)
- PTOV1 (PTOV1 extended AT-hook containing adaptor protein)
- PTPRA (protein tyrosine phosphatase receptor type A)
- PURB (purine rich element binding protein B)
- RGPD4 (RANBP2 like and GRIP domain containing 4)
- RPF2 (ribosome production factor 2 homolog)
- RPS27L (ribosomal protein S27 like)
- RUBCNL (rubicon like autophagy enhancer)
- SEH1L (SEH1 like nucleoporin)
- SH3GLB1 (SH3 domain containing GRB2 like, endophilin B1)
- SH3GLB2 (SH3 domain containing GRB2 like, endophilin B2)
- SLC27A4 (solute carrier family 27 member 4)
- SMAD9 (SMAD family member 9)
- SMC1A (structural maintenance of chromosomes 1A)
- SMC3 (structural maintenance of chromosomes 3)
- SPTLC1 (serine palmitoyltransferase long chain base subunit 1)
- SRP72 (signal recognition particle 72)
- TBC1D7 (TBC1 domain family member 7)
- TCOF1 (treacle ribosome biogenesis factor 1)
- TECPR1 (tectonin beta-propeller repeat containing 1)
- TGFBRAP1 (transforming growth factor beta receptor associated protein 1)
- TOP2B (DNA topoisomerase II beta)
- TP53BP2 (tumor protein p53 binding protein 2)
- TRABD (TraB domain containing)
- TSC1 (TSC complex subunit 1)
- TUBAL3 (tubulin alpha like 3)
- USP10 (ubiquitin specific peptidase 10)
- USP11 (ubiquitin specific peptidase 11)
- UVRAG (UV radiation resistance associated)
- VPS18 (VPS18 core subunit of CORVET and HOPS complexes)
- VPS33A (VPS33A core subunit of CORVET and HOPS complexes)
- WDR6 (WD repeat domain 6)
- WDR82 (WD repeat domain 82)
- WIPI1 (WD repeat domain, phosphoinositide interacting 1)
- YWHAE (tyrosine 3-monooxygenase/tryptophan 5-monooxygenase activation protein epsilon)
- ZNF768 (zinc finger protein 768)
- ZWINT (ZW10 interacting kinetochore protein)

Set: KIAA0226
KIAA0226. The protein encoded by this gene is a negative regulator of autophagy and endocytic trafficking and controls endosome maturation. This protein contains two conserved domains, an N-terminal RUN domain and a C-terminal DUF4206 domain. The RUN domain is involved in Ras-like GTPase signaling, and the DUF4206 domain contains a diacylglycerol (DAG) binding-like motif. Mutation in this gene results in deletion of the DAG binding-like motif and causes a recessive ataxia. Alternatively spliced transcript variants encoding distinct isoforms have been found for this gene. [provided by RefSeq, Apr 2014] (NCBI Entrez Gene Database, 9711)
Link: http://www.ncbi.nlm.nih.gov/gene/9711
